# MYH-6 related congenital heart defects

Organism: Homo sapiens
Source: GenCC gene-disease validity submissions

Genes (1):
- MYH6 (myosin heavy chain 6): definitive (autosomal dominant, ClinGen) PMID:11247796 PMID:15735645

Identifier: MONDO:0800442
